# lymphoproliferative syndrome

Organism: Xenopus tropicalis
Source: Alliance of Genome Resources disease annotations
Further genes annotated only to more specific terms: 476
Evidence codes: IEA electronic annotation

A primary immunodeficiency disease characterized by immune dysregulation typically after viral infection, usually associated with Epstein-Barr viral infection.

Associated genes (19):
- b2m (beta-2-microglobulin): marker via orthology, IEA based on B2M (Hsa)
- ctsg (cathepsin G): marker via orthology, IEA based on Cma1 (Rno)
- fas (Fas cell surface death receptor): implicated via orthology, IEA based on FAS (Hsa)
- il18 (interleukin 18 gene 1): marker via orthology, IEA based on IL18 (Hsa)
- LOC100489487 (perforin-1): implicated via orthology, IEA based on PRF1 (Hsa)
- LOC100493140 (perforin-1): implicated via orthology, IEA based on PRF1 (Hsa)
- LOC100493300 (perforin-1): implicated via orthology, IEA based on PRF1 (Hsa)
- LOC100496716 (interleukin-18): marker via orthology, IEA based on IL18 (Hsa)
- LOC101732506 (perforin-1): implicated via orthology, IEA based on PRF1 (Hsa)
- LOC116406716 (transporter 2, ATP binding cassette subfamily B member): implicated via orthology, IEA based on TAP2 (Hsa)
- mif (macrophage migration inhibitory factor): marker via orthology, IEA based on Mif (Rno)
- prf1 (perforin 1): implicated via orthology, IEA based on PRF1 (Hsa)
- prf1.2 (perforin 1 gene 2): implicated via orthology, IEA based on PRF1 (Hsa)
- slc11a1 (solute carrier family 11 member 1): implicated via orthology, IEA based on SLC11A1 (Hsa)
- stat3 (signal transducer and activator of transcription 3 gene 1): implicated via orthology, IEA based on STAT3 (Hsa)
- stat3.2 (signal transducer and activator of transcription 3, gene 2): implicated via orthology, IEA based on STAT3 (Hsa)
- tap2 (transporter 2, ATP-binding cassette, sub-family B (MDR/TAP)): implicated via orthology, IEA based on TAP2 (Hsa)
- xilr1 (Ig-like receptor 1): implicated via orthology, IEA based on KIR3DS1 (Hsa) | marker via orthology, IEA based on NCR1 (Hsa)
- xilr2 (Ig-like receptor 2): implicated via orthology, IEA based on KIR3DS1 (Hsa)

Identifier: DOID:0060704
Synonyms: combined immunodeficiency due to ITK deficiency; Duncan's syndrome; Duncan disease; EBVS; Epstein Barr Virus Induced Lymphoproliferative Disease In Males; Epstein Barr Virus Infection, Familial Fatal
Parent terms: is a primary immunodeficiency disease; is a lymphatic system disease; is a Immunoproliferative Disorders
Child terms with annotated genes: lymphoma (374); X-linked lymphoproliferative syndrome 1 (1); X-linked lymphoproliferative syndrome 2 (1); lymphoproliferative syndrome 1 (1); lymphoplasmacytic lymphoma (8); X-linked immunodeficiency with magnesium defect, Epstein-Barr virus infection, and neoplasia (1); Castleman disease (1); sarcoidosis (92); agammaglobulinemia (41); plasmacytoma (3); autoimmune lymphoproliferative syndrome (7); infectious mononucleosis (7); Granuloma (7); Lymphangiomyoma (15); multiple myeloma (126)
